Organism: Homo sapiens
Source: Enrichr library Virus-Host PPI P-HIPSTer 2020
Set type: human proteins that interact, or are predicted to interact, with a virus or viral protein
Resource: http://phipster.org/

Genes (154):
ANTXRL, ARHGEF11, ARHGEF4, ARRB2, ATR, ATRN, B2M, BAG3, BARD1, BRCA1, CCIN, CD8A, CDC23, CDK2, CSNK2A1, DAAM1, DAAM2, DIAPH1, DIDO1, DNAJC7, DTX3, ECT2, EGFR, ELAVL1, ENAH,
ENC1, ENO1, EP300, ERI2, ESPN, EVL, EZR, FASLG, FBXO11, FKBP4, FKBP5, FMNL1, FN1, FOXK1, GAN, GRB2, GTF3C3, HCFC1, HSP90AA1, HSPA4, HSPA5, HSPA8, ITGA4, ITSN1, IVNS1ABP,
KBTBD12, KBTBD7, KDM6B, KEAP1, KIR3DS1, KLHDC10, KLHDC3, KLHDC8A, KLHDC8B, KLHL1, KLHL10, KLHL12, KLHL13, KLHL14, KLHL15, KLHL17, KLHL18, KLHL2, KLHL20, KLHL22, KLHL24, KLHL25, KLHL26, KLHL27, KLHL29,
KLHL3, KLHL31, KLHL32, KLHL33, KLHL35, KLHL36, KLHL38, KLHL4, KLHL40, KLHL41, KLHL6, KLHL7, KLHL8, KLHL9, LIG4, LILRB1, LILRB2, LMOD2, LYZL2, LZTR1, MEGF8, MEX3C, MSN, NAF1, NASP,
NBN, NFATC4, NOXA1, NPM1, NPNT, PALLD, PARP1, PAXIP1, PCLO, PDE4D, PFAS, PPP5C, PRKAA1, PRKAA2, PRSS3, PSMD1, PSMD12, R3HDM1, RABEPK, RANBP2, RBM15, RFC1, RPAP3, RPL7A, SEL1L,
SMYD3, SPTAN1, SRC, SRPK2, ST13, STAT1, STAT3, STIP1, STUB1, TOPBP1, TP53, TRGC1, TRIB3, TRIM28, TRIM66, TTC27, TTC3, TTC4, TTC6, TTC9, TTC9C, UBC, UBD, VARS1, VCAM1,
WASF1, XRCC1, YLPM1, YWHAZ

Gene list: Variola virus hypothetical protein (gene: J7R)
